Organism: Arabidopsis thaliana
Source: Gene Ontology annotations
Aspect: biological process
Evidence codes: IBA biological aspect of ancestor; IEP expression pattern; TAS traceable author statement

Genes annotated directly (5):
- NIT3 (nitrilase 3): involved in, IBA
- NIT1 (nitrilase 1): involved in, IBA
- NIT2 (nitrilase 2): involved in, IBA
- CYSC1 (cysteine synthase C1): acts upstream of or within, TAS PMID:10889265
- NIT4 (nitrilase 4): acts upstream of or within, IEP PMID:11060302 | involved in, IBA

GO term: detoxification of nitrogen compound
Any process that reduces or removes the toxicity of nitrogenous compounds which are dangerous or toxic. This includes the aerobic conversion of toxic compounds to harmless substances.
Identifier: GO:0051410
Synonyms: detoxification of nitrogenous compound
Parent terms: is a detoxification; part of response to nitrogen compound
